Organism: Mus musculus
Source: miEAA, GO Annotations indirect mature

microRNAs (30):
- mmu-miR-7b-5p
- mmu-miR-758-3p
- mmu-miR-216b-5p
- mmu-miR-760-5p
- mmu-miR-743b-3p
- mmu-miR-466i-3p
- mmu-miR-302a-3p
- mmu-miR-302b-3p
- mmu-miR-294-3p
- mmu-miR-295-3p
- mmu-miR-223-3p
- mmu-miR-5127
- mmu-miR-9-5p
- mmu-miR-5125
- mmu-miR-743a-3p
- mmu-miR-150-5p
- mmu-miR-181a-5p
- mmu-miR-216a-5p
- mmu-miR-301b-3p
- mmu-miR-105
- mmu-miR-136-5p
- mmu-miR-3110-5p
- mmu-miR-362-3p
- mmu-miR-149-5p
- mmu-miR-30e-5p
- mmu-miR-297a-5p
- mmu-miR-339-5p
- mmu-miR-291a-3p
- mmu-miR-302d-3p
- mmu-miR-329-3p

microRNA set: neurotransmitter receptor activity involved in regulation of postsynaptic cytosolic calcium ion concentration (GO:0099583)
